GO term: asparaginyl-tRNA aminoacylation
Species: Aspergillus nidulans FGSC A4
Database: Gene Ontology annotations
Description: The process of coupling asparagine to asparaginyl-tRNA, catalyzed by asparaginyl-tRNA synthetase. The asparaginyl-tRNA synthetase is a class-II synthetase. The activated amino acid is transferred to the 3'-OH group of an asparagine-accetping tRNA.
Identifier: GO:0006421
Parent terms: is a tRNA aminoacylation for protein translation
Child terms with annotated genes: mitochondrial asparaginyl-tRNA aminoacylation (1)
Aspect: biological process
Evidence codes: IEA electronic annotation

Genes annotated directly (2):
- ANIA_07479 (asparagine--tRNA ligase DED81): involved in, IEA
- ANIA_03073 (asparagine--tRNA ligase SLM5): involved in, IEA
